Gene list: detection of temperature stimulus involved in sensory perception of pain
Species: Homo sapiens
Database: Harmonizome dataset GO Biological Process Annotations
Description: The series of events involved in the perception of pain in which a temperature stimulus is received and converted into a molecular signal. (Gene Ontology, GO_0050965)
Link: http://amigo.geneontology.org/amigo/term/GO:0050965
Set type: biological process
Association: gene-biological process associations from curated gene annotations
Measurement: association by literature curation

Genes (10):
ADORA1, ARRB2, ASIC3, CALCA, EPHB1, HTR2A, LXN, MMP24, NR2F6, NTRK1
